Carey-Fineman-Ziter syndrome
Homo sapiens, Rat Genome Database disease ontology annotations

A syndrome characterized by hypotonia, Moebius sequence (bilateral congenital facial palsy with impairment of ocular abduction), Pierre Robin complex (micrognathia, glossoptosis, and high-arched or cleft palate), delayed motor milestones, and failure to thrive.

Identifier: DOID:0080194
Synonyms: Congenital nonprogressive myopathy with Moebius and Robin sequence; congenital nonprogressive myopathy with Moebius and Robin sequences; congenital nonprogressive myopathy with Moebius sequence and Robin sequence; Moebius sequence, Robin complex, and hypotonia
Parent terms: is a muscular disease; is a Moebius syndrome; is a Weissenbacher-Zweymuller syndrome
Child terms with annotated genes: Carey-Fineman-Ziter syndrome 1 (1); Carey-Fineman-Ziter syndrome 2 (1)
Evidence codes: IAGP association of genotype and phenotype

Genes annotated directly (1):
- MYMK (myomaker, myoblast fusion factor): IAGP from ClinVar; IAGP from ClinVar PMID:25741868; IAGP from ClinVar PMID:28681861

Further genes annotated to more specific terms (1):
- MYMX (myomixer, myoblast fusion factor)
